# peptide hormone secretion

Organism: Mus musculus
Source: Gene Ontology annotations
Aspect: biological process
Evidence codes: IDA direct assay; IEA electronic annotation; IMP mutant phenotype; ISO sequence orthology

The regulated release of a peptide hormone from a cell.

Genes annotated directly (7):
- Smpd3 (sphingomyelin phosphodiesterase 3, neutral): acts upstream of or within, IMP PMID:15764706
- Edn1 (endothelin 1): involved in, IEA; ISO
- Htt (huntingtin): acts upstream of or within, IMP PMID:10078572; IMP PMID:12223581
- Cpe (carboxypeptidase E): acts upstream of or within, IMP (has input Pomc) PMID:16219686 | involved in, IEA
- Exoc3l (exocyst complex component 3-like): involved in, IDA PMID:18480549
- Ghsr (growth hormone secretagogue receptor): involved in, IEA
- Edn3 (endothelin 3): involved in, IEA; ISO

Further genes annotated to more specific terms (78):
Acvr2b, Adcyap1, Agt, Anxa1, Aqp1, Cacna1c, Cartpt, Ccdc186, Cckar, Cdk16, Cga, Cplx1, Cplx3, Cyb5r4, Dgat1, Dio2, Ecrg4, Fam3a, Fam3b, Ffar1, Ffar4, Fkbp1b, Fshb, Fshr, Ghrh,
Glp1r, Gpr119, Hmga1, Hnf1a, Hnf1b, Il1rn, Il6, Ildr2, Jagn1, Lep, Mafa, Mc4r, Myo5a, Neurod1, Npff, Park7, Pclo, Pdx1, Prkaca, Ptprn, Ptprn2, Rab11b, Rab11fip2, Rab11fip5, Rab1a,
Rab3a, Raf1, Rapgef4, Rbm4, Rims2, Selenot, Slc16a10, Slc16a2, Slc18a2, Slc30a8, Smad2, Snap25, Snapin, Snord32a, Snord33, Snord34, Snord35a, Snx19, Stx1a, Stxbp3, Syt13, Syt4, Syt7, Tacr2, Trpv4,
Ube2q1, Vgf, Vip

Identifier: GO:0030072
Parent terms: is a peptide secretion; is a hormone secretion; is a nitrogen compound transport
Child terms with annotated genes: insulin secretion (63); vasopressin secretion (4); growth hormone secretion (5); ghrelin secretion (2); corticotropin secretion (1); glucagon secretion (1); somatostatin secretion (2); prolactin secretion (4); thyroid-stimulating hormone secretion (3)
